# Inositol Phosphate Metabolism

Organism: Rattus norvegicus
Source: SMPDB, Enrichment Map gene sets
Note: members projected from human orthologs

Genes (8):
- Bpnt2 (3'(2'), 5'-bisphosphate nucleotidase 2)
- Impa1 (inositol monophosphatase 1)
- Ip6k1 (inositol hexakisphosphate kinase 1)
- Ipmk (inositol polyphosphate multikinase)
- Isyna1 (inositol-3-phosphate synthase 1)
- Nudt3 (nudix hydrolase 3)
- Ppip5k1 (diphosphoinositol pentakisphosphate kinase 1)
- Synj1 (synaptojanin 1)

Identifier: SMP0087496
